pantetheine hydrolase activity
Drosophila melanogaster, Gene Ontology annotations

Catalysis of the reaction: (R)-pantetheine + H2O = (R)-pantothenate + cysteamine.

Identifier: GO:0017159
Parent terms: is a hydrolase activity, acting on carbon-nitrogen (but not peptide) bonds, in linear amides
Aspect: molecular function
Evidence codes: ISS sequence or structural similarity

Genes annotated directly (3):
- CG32751 (uncharacterized protein): enables, ISS
- CG32750 (uncharacterized protein): enables, ISS
- vanin-like (vanin-like): enables, ISS
